WDR77 (Homo sapiens): relations recorded in curated interaction databases

WDR77 interacts with ABCE1 (BioGRID) [PMID 25659154]; ABLIM1 (BioGRID) [PMID 28977470]; ACTN1 (BioGRID) [PMID 28977470]; AGO1 (IntAct) [PMID 17932509]; AGO2 (IntAct) [PMID 17932509]; AGO3 (IntAct/BioGRID) [PMID 19167051]; AGO4 (IntAct/BioGRID) [PMID 19167051]; AHCY (IntAct) [PMID 28877994]; ALDOA (BioGRID) [PMID 28977470]; ALYREF (BioGRID) [PMID 28977470]; ANXA1 (BioGRID) [PMID 28977470]; APEX1 (BioGRID) [PMID 19188445]; AQR (IntAct/BioGRID) [PMID 22365833]; AR (BioGRID) [PMID 12972618, 23734213]; ARRB1 (IntAct/BioGRID) [PMID 17620599]; ARRB2 (IntAct/BioGRID) [PMID 17620599]; ASB15 (BioGRID) [PMID 24337577]; ASH2L (DIP/HPRD) [PMID 16253997, 23995757]; ATF1 (BioGRID) [PMID 28977470]; ATG16L1 (BioGRID) [PMID 30196744]; BAG1 (BioGRID) [PMID 34428256]; BAG2 (IntAct/BioGRID) [PMID 22365833]; BAP1 (BioGRID) [PMID 35446349]; BASP1 (BioGRID) [PMID 35831314]; BIRC3 (BioGRID) [PMID 30948266].
WDR77 interacts with BRD4 (BioGRID) [PMID 31239290]; BRD7 (BioGRID) [PMID 35831314]; C1orf115 (BioGRID) [PMID 33961781]; CAPRIN1 (BioGRID) [PMID 28977470]; CAPZA1 (BioGRID) [PMID 28977470]; CASP6 (IntAct) [PMID 32814053]; CBX1 (HPRD) [PMID 17158748]; CBX5 (HPRD) [PMID 17158748]; CCND1 (IntAct/BioGRID) [PMID 20951943]; CCNF (BioGRID) [PMID 33729478, 36114006]; CCT2 (IntAct/BioGRID) [PMID 28514442, 33961781]; CCT3 (IntAct/BioGRID) [PMID 28514442, 28977470, 33961781]; CCT4 (IntAct/BioGRID) [PMID 28514442, 33961781]; CCT5 (IntAct/BioGRID) [PMID 28514442, 33961781]; CCT6A (IntAct/BioGRID) [PMID 28514442, 33961781]; CCT6B (IntAct/BioGRID) [PMID 28514442, 33961781]; CCT7 (IntAct/BioGRID) [PMID 28514442, 28977470, 33961781]; CCT8 (BioGRID) [PMID 33961781]; CDCA5 (BioGRID) [PMID 31010829]; CDK12 (BioGRID) [PMID 28977470]; CDK19 (BioGRID) [PMID 23749998]; CDK2 (BioGRID) [PMID 25852190]; CDK2AP1 (IntAct/BioGRID) [PMID 26496610]; CDK4 (IntAct/BioGRID) [PMID 20951943]; CDK5RAP2 (IntAct) [PMID 35709258].
WDR77 interacts with CDK7 (BioGRID) [PMID 36042349]; CDK8 (BioGRID) [PMID 23749998]; CEP135 (IntAct) [PMID 35709258]; CHCHD2 (BioGRID) [PMID 28977470]; CHD4 (BioGRID) [PMID 28977470]; CHD5 (BioGRID) [PMID 28977470]; CHTOP (BioGRID) [PMID 25284789, 33961781]; CIC (BioGRID) [PMID 29844126]; CIRBP (IntAct/BioGRID) [PMID 28514442, 28977470, 33961781]; CLEC16A (BioGRID) [PMID 36538041]; CLIC1 (BioGRID) [PMID 28977470]; CLNS1A (IntAct/BioGRID) [PMID 11756452, 18984161, 21081503, 28977470, 35271311, 35831314]; COPRS (BioGRID) [PMID 28977470, 33961781]; COPS4 (BioGRID) [PMID 22863883]; COPS7A (BioGRID) [PMID 22863883]; COPS8 (BioGRID) [PMID 22863883]; CORO1C (BioGRID) [PMID 28977470]; CRBN (BioGRID) [PMID 26990986]; CREBBP (BioGRID) [PMID 30282801]; CRY1 (BioGRID) [PMID 25756610]; CSNK1G2 (IntAct/BioGRID) [PMID 32707033]; CSNK2A2 (BioGRID) [PMID 35271311]; CTBP1 (IntAct) [PMID 31041561]; CTDP1 (IntAct/DIP/BioGRID/HPRD) [PMID 12560496, 15670829, 18562274, 35831314]; CTNNBL1 (BioGRID) [PMID 21385873].
WDR77 interacts with CTTN (IntAct) [PMID 28877994]; CUL2 (IntAct/BioGRID) [PMID 21145461]; CUL3 (IntAct/BioGRID) [PMID 21145461, 25011449, 35563538]; CUL4B (BioGRID) [PMID 29846670, 34026424]; CXXC1 (BioGRID/HPRD) [PMID 16253997]; CYLD (BioGRID) [PMID 27591049]; DCAF8 (BioGRID) [PMID 22863883]; DDB1 (BioGRID) [PMID 29846670]; DDRGK1 (BioGRID) [PMID 32807901]; DDX21 (HPRD) [PMID 17158748]; DDX41 (BioGRID) [PMID 28977470]; DDX5 (BioGRID) [PMID 28977470]; DEK (HPRD) [PMID 17158748]; DHX9 (BioGRID) [PMID 28977470]; DPY30 (DIP) [PMID 23995757]; EGLN3 (BioGRID) [PMID 26972000]; EIF4A1 (BioGRID) [PMID 33020149]; EIF4A3 (BioGRID) [PMID 23084401]; ELK4 (IntAct/BioGRID) [PMID 31980649]; EMC2 (IntAct/BioGRID) [PMID 26496610]; EPB41L1 (BioGRID) [PMID 33961781]; EPB41L2 (BioGRID) [PMID 22863883]; EPB41L3 (IntAct/BioGRID) [PMID 24366813, 33961781]; ERCC5 (BioGRID) [PMID 28977470]; ESR1 (IntAct/BioGRID) [PMID 31527615, 33731348].
WDR77 interacts with ESR2 (BioGRID) [PMID 29509190]; FAM120A (BioGRID) [PMID 28977470]; FAM20C (BioGRID) [PMID 32149426]; FAM47E (IntAct/BioGRID) [PMID 33376131]; FBL (BioGRID) [PMID 28977470]; FBP1 (BioGRID) [PMID 32041737]; FBXO6 (BioGRID) [PMID 22268729]; FBXO7 (BioGRID) [PMID 27503909]; FLCN (BioGRID) [PMID 28656962]; FLNC (BioGRID) [PMID 28977470]; FMR1 (BioGRID) [PMID 28977470]; FUBP1 (BioGRID) [PMID 28977470]; FUS (BioGRID) [PMID 28977470]; FXR1 (BioGRID) [PMID 28977470]; FXR2 (BioGRID) [PMID 28977470]; FZR1 (BioGRID) [PMID 33306668]; G3BP1 (BioGRID) [PMID 28977470]; G3BP2 (BioGRID) [PMID 28977470]; GABARAP (IntAct) [PMID 20562859]; GABARAPL1 (IntAct) [PMID 20562859]; GABARAPL2 (IntAct) [PMID 20562859]; GAN (BioGRID) [PMID 26460568]; GAR1 (IntAct/BioGRID) [PMID 26496610, 28977470, 33961781]; GATAD2B (BioGRID) [PMID 28977470]; GIGYF2 (BioGRID) [PMID 28977470].
WDR77 interacts with GJA1 (BioGRID) [PMID 35391932]; GLI1 (BioGRID) [PMID 30675521]; GPC1 (BioGRID) [PMID 27576135]; GPKOW (IntAct/BioGRID) [PMID 22365833]; GRB2 (IntAct/BioGRID) [PMID 21706016]; GTF2F1 (DIP/BioGRID) [PMID 18562274, 35831314]; GTF2F2 (DIP) [PMID 18562274]; H1-1 (HPRD) [PMID 17158748]; H1-2 (HPRD) [PMID 17158748]; H2AC21 (BioGRID) [PMID 16712789]; H2AX (HPRD) [PMID 17158748]; H2BC10 (HPRD) [PMID 17158748]; H2BC4 (HPRD) [PMID 17158748]; H2BC6 (HPRD) [PMID 17158748]; H2BC7 (HPRD) [PMID 17158748]; H2BC8 (HPRD) [PMID 17158748]; H3-3A (HPRD) [PMID 17158748]; H3-3B (HPRD) [PMID 17158748]; H3C1 (BioGRID) [PMID 26527279]; H3C10 (BioGRID) [PMID 26527279]; H3C11 (BioGRID) [PMID 26527279]; H3C12 (BioGRID) [PMID 26527279]; H3C2 (BioGRID) [PMID 26527279]; H3C3 (BioGRID) [PMID 26527279]; H3C4 (BioGRID) [PMID 26527279].
WDR77 interacts with H3C6 (BioGRID) [PMID 26527279]; H3C7 (BioGRID) [PMID 26527279]; H3C8 (BioGRID) [PMID 26527279]; H4C1 (IntAct/DIP) [PMID 20951943, 23071334, 26912361]; H4C11 (IntAct/DIP) [PMID 20951943, 23071334, 26912361]; H4C12 (IntAct/DIP) [PMID 20951943, 23071334, 26912361]; H4C13 (IntAct/DIP) [PMID 20951943, 23071334, 26912361]; H4C14 (IntAct/DIP) [PMID 20951943, 23071334, 26912361]; H4C15 (IntAct/DIP) [PMID 20951943, 23071334, 26912361]; H4C16 (IntAct/DIP) [PMID 20951943, 23071334, 26912361]; H4C2 (IntAct/DIP) [PMID 20951943, 23071334, 26912361]; H4C3 (IntAct/DIP) [PMID 20951943, 23071334, 26912361]; H4C4 (IntAct/DIP) [PMID 20951943, 23071334, 26912361]; H4C5 (IntAct/DIP) [PMID 20951943, 23071334, 26912361]; H4C6 (IntAct/DIP) [PMID 20951943, 23071334, 26912361]; H4C8 (IntAct/DIP) [PMID 20951943, 23071334, 26912361]; H4C9 (IntAct/DIP) [PMID 20951943, 23071334, 26912361]; HCFC1 (DIP) [PMID 23995757]; HDAC1 (HPRD) [PMID 17158748]; HEXIM1 (HPRD) [PMID 16253997]; HGS (BioGRID) [PMID 22863883]; HIF1AN (IntAct/BioGRID) [PMID 26972000]; HMCN1 (BioGRID) [PMID 28977470]; HNF4A (BIND) [PMID 14988562]; HNRNPA1 (BioGRID) [PMID 28977470].
WDR77 interacts with HNRNPA1L2 (BioGRID) [PMID 28977470]; HNRNPA3 (BioGRID) [PMID 28977470]; HNRNPDL (BioGRID) [PMID 28977470]; HNRNPF (DIP/BioGRID) [PMID 23995757, 28977470]; HNRNPH1 (BioGRID) [PMID 28977470, 35271311]; HNRNPH2 (BioGRID) [PMID 28977470]; HNRNPH3 (BioGRID) [PMID 28977470]; HNRNPM (IntAct/BioGRID) [PMID 22365833]; HNRNPR (BioGRID) [PMID 28977470]; HNRNPUL2 (BioGRID) [PMID 28977470]; HRAS (BioGRID) [PMID 30442766]; HSPA5 (BioGRID) [PMID 36042349]; HSPA6 (HPRD) [PMID 17158748]; HSPA8 (BioGRID) [PMID 35831314]; HSPB1 (IntAct) [PMID 32814053]; HTR1A (BioGRID) [PMID 35199941]; HTT (BioGRID) [PMID 25927346]; IFI16 (BioGRID) [PMID 31665637]; IFT88 (IntAct) [PMID 27173435]; ILF2 (BioGRID) [PMID 28977470]; ILF3 (BioGRID) [PMID 28977470]; ITFG1 (BioGRID) [PMID 25437307]; IVL (IntAct) [PMID 26763441]; KAZN (BioGRID) [PMID 28977470]; KCMF1 (BioGRID) [PMID 33961781].
WDR77 interacts with KDM6B (BioGRID) [PMID 30224337]; KHDRBS1 (BioGRID) [PMID 28977470]; KHDRBS2 (BioGRID) [PMID 17643375]; KHSRP (DIP/BioGRID) [PMID 23995757, 28977470]; KIF1B (IntAct) [PMID 32814053]; KLF5 (BioGRID) [PMID 33972717]; KMT2B (IntAct/DIP) [PMID 23995757]; KRAS (BioGRID) [PMID 30442766]; LAMP2 (IntAct) [PMID 32814053]; LARP1 (BioGRID) [PMID 28977470]; LARP7 (BioGRID) [PMID 29845934]; LATS2 (IntAct/BioGRID) [PMID 32707033]; LILRA3 (HPRD) [PMID 17158748]; LIMA1 (BioGRID) [PMID 28977470]; LMO7 (BioGRID) [PMID 28977470]; LOXL2 (BioGRID) [PMID 31409639]; LRRK2 (IntAct) [PMID 31046837]; LSM10 (BioGRID) [PMID 28977470]; LSM11 (BioGRID) [PMID 16087681, 28977470]; LSM3 (IntAct/BioGRID) [PMID 22365833]; LSM4 (BioGRID) [PMID 28977470, 33961781]; LSM6 (IntAct/BioGRID) [PMID 28514442, 33961781]; MACROH2A1 (BioGRID/HPRD) [PMID 17158748]; MAGOH (BioGRID) [PMID 23084401]; MAP1B (DIP) [PMID 23995757].
WDR77 interacts with MAPT (IntAct) [PMID 35063084]; MARCKS (BioGRID) [PMID 28977470]; MAU2 (BioGRID) [PMID 31010829]; MBD2 (BioGRID) [PMID 16980624, 28977470]; ME2 (BioGRID) [PMID 28977470]; MEN1 (DIP) [PMID 23995757]; METTL14 (BioGRID) [PMID 36597993]; METTL3 (IntAct/BioGRID) [PMID 29507755]; MPRIP (BioGRID) [PMID 28977470]; MTA2 (BioGRID) [PMID 28977470]; MYC (IntAct/BioGRID) [PMID 17314511]; MYH10 (BioGRID) [PMID 28977470]; MYL12A (BioGRID) [PMID 28977470]; MYL12B (BioGRID) [PMID 28977470]; MYL6 (BioGRID) [PMID 28977470]; MYL6B (BioGRID) [PMID 28977470]; MYSM1 (BioGRID) [PMID 17707232]; NAMPT (BioGRID) [PMID 28977470]; NAPA (IntAct) [PMID 28877994]; NAPG (IntAct) [PMID 28877994]; NCL (BioGRID) [PMID 21081503]; NDUFAF8 (BioGRID) [PMID 28162770]; NEFH (BioGRID) [PMID 28977470]; NEXN (BioGRID) [PMID 28977470]; NKX3-1 (BioGRID) [PMID 12972618].
WDR77 interacts with NR2C2 (BioGRID) [PMID 30463901]; NRAS (BioGRID) [PMID 30442766]; NSD2 (BioGRID) [PMID 24923560]; NTRK1 (BioGRID) [PMID 25921289]; NUDCD2 (BioGRID) [PMID 32665550]; OSBP (BioGRID) [PMID 28977470]; OVOL2 (BioGRID) [PMID 35896951]; P4HA1 (BioGRID) [PMID 28977470]; PABPC4 (BioGRID) [PMID 28977470]; PAGE4 (BioGRID) [PMID 32698014]; PAIP1 (BioGRID) [PMID 28977470]; PALM2AKAP2 (BioGRID) [PMID 28977470]; PAN2 (BioGRID) [PMID 23398456]; PARP1 (HPRD) [PMID 17158748]; PCBP2 (IntAct/BioGRID) [PMID 22365833]; PDCD4 (BioGRID) [PMID 33020149]; PHF1 (BioGRID) [PMID 29846670]; PHF14 (HPRD) [PMID 17158748]; PHGDH (IntAct) [PMID 28877994]; PHIP (BioGRID) [PMID 31911655]; PLEKHA4 (BioGRID) [PMID 31091453]; PLEKHA7 (IntAct) [PMID 28877994]; POLR2A (DIP) [PMID 18562274]; POLR2B (DIP/BioGRID) [PMID 18562274, 35831314]; POLR2C (IntAct/DIP/BioGRID) [PMID 18562274].
WDR77 interacts with POLR2D (DIP) [PMID 18562274]; POLR2E (DIP) [PMID 18562274]; POLR2H (DIP) [PMID 18562274]; POLR2J (DIP) [PMID 18562274]; PPAN (BioGRID) [PMID 28977470]; PPIL1 (IntAct/BioGRID) [PMID 22365833]; PPP1CB (BioGRID) [PMID 28977470]; PPP1R14A (BioGRID) [PMID 33961781]; PPP1R8 (IntAct/BioGRID) [PMID 22365833]; PQBP1 (IntAct/BioGRID) [PMID 22365833]; PRDM10 (BioGRID) [PMID 28977470]; PRDX2 (BioGRID) [PMID 28977470]; PRKG1 (BioGRID) [PMID 23755100]; PRKG2 (BioGRID) [PMID 23755100]; PRKN (BioGRID) [PMID 35256949, 35509820, 35987950]; PRMT1 (BioGRID) [PMID 34728620, 35831314]; PRMT5 (IntAct/DIP/BioGRID/HPRD) [PMID 11756452, 12972618, 17158748, 18404153, 18562274, 20951943 and 22 more]; PRPF6 (BioGRID) [PMID 28977470]; PRR5 (IntAct) [PMID 17461779]; PRRC2A (BioGRID) [PMID 28977470]; PRRC2C (BioGRID) [PMID 28977470]; PSIP1 (DIP) [PMID 23995757]; PSMC5 (BioGRID) [PMID 35831314]; PSMD14 (BioGRID) [PMID 30745168]; PTPN7 (BioGRID) [PMID 28675297].
WDR77 interacts with QKI (IntAct/BioGRID) [PMID 22365833]; QRICH2 (DIP) [PMID 23995757]; RAB11FIP3 (BioGRID) [PMID 28977470]; RAB5A (IntAct/BioGRID) [PMID 31980649]; RAD1 (IntAct/BioGRID) [PMID 24981860]; RAF1 (BioGRID) [PMID 36244648]; RAN (IntAct/HPRD) [PMID 17158748, 32814053]; RBBP4 (BioGRID) [PMID 28977470]; RBBP5 (DIP/HPRD) [PMID 16253997, 23995757]; RBBP7 (BioGRID) [PMID 28977470]; RBM14 (BioGRID) [PMID 28977470]; RBM39 (BioGRID) [PMID 28302793, 28977470]; RBM5 (IntAct/BioGRID) [PMID 22365833]; RC3H1 (BioGRID) [PMID 30209976]; RC3H2 (BioGRID) [PMID 30209976]; RCC1 (HPRD) [PMID 17158748]; RECQL4 (BioGRID) [PMID 29229926]; RIN3 (IntAct/BioGRID) [PMID 32552912]; RIOK1 (IntAct/BioGRID) [PMID 21081503, 25852190, 28977470, 32707033, 35271311]; RIOX1 (BioGRID) [PMID 28977470]; RNF11 (IntAct) [PMID 32814053]; RNF31 (BioGRID) [PMID 27545878]; RPL10 (BioGRID) [PMID 28977470]; RPL13A (BioGRID) [PMID 28977470]; RPL15 (BioGRID) [PMID 28977470].
WDR77 interacts with RPL23 (BioGRID) [PMID 28977470]; RPL23A (BioGRID) [PMID 28977470]; RPL26 (BioGRID) [PMID 28977470]; RPL26L1 (BioGRID) [PMID 28977470]; RPL28 (BioGRID) [PMID 28977470]; RPL7A (BioGRID) [PMID 28977470]; RPL8 (BioGRID) [PMID 28977470]; RPN1 (IntAct) [PMID 28877994]; RPRD1B (IntAct) [PMID 28877994]; RPS10 (BioGRID) [PMID 28977470]; RPS10P5 (BioGRID) [PMID 28977470]; RPS11 (BioGRID) [PMID 35271311]; RPS13 (BioGRID) [PMID 28977470]; RPS14 (BioGRID) [PMID 28977470]; RPS18 (BioGRID) [PMID 28977470]; RPS2 (BioGRID) [PMID 28977470]; RPS25 (BioGRID) [PMID 28977470]; RPS26 (BioGRID) [PMID 28977470]; RPS27A (BioGRID) [PMID 28977470]; RPS28 (BioGRID) [PMID 28977470]; RPS3 (BioGRID) [PMID 28977470]; RPS3A (BioGRID) [PMID 28977470]; RPS4X (BioGRID) [PMID 28977470]; RPS5 (BioGRID) [PMID 28977470]; RPSA (IntAct/BioGRID) [PMID 28877994, 28977470].
WDR77 interacts with RRBP1 (IntAct) [PMID 28877994]; RSPRY1 (IntAct) [PMID 28877994]; RUFY1 (BioGRID) [PMID 36282215]; SAFB (IntAct) [PMID 28877994]; SAP30BP (IntAct/BioGRID) [PMID 22365833]; SDC4 (IntAct) [PMID 28877994]; SEC13 (IntAct) [PMID 28877994]; SEC16A (BioGRID) [PMID 28977470]; SEC23A (IntAct) [PMID 28877994]; SEC23B (IntAct) [PMID 28877994]; SEC24C (IntAct) [PMID 28877994]; SEH1L (IntAct) [PMID 28877994]; SEMA7A (IntAct) [PMID 28877994]; SEPHS1 (IntAct) [PMID 28877994]; SEPTIN2 (IntAct) [PMID 28877994]; SEPTIN7 (IntAct) [PMID 28877994]; SERBP1 (BioGRID) [PMID 28977470]; SERPINH1 (IntAct) [PMID 28877994]; SET (IntAct) [PMID 28877994]; SETD1A (IntAct/HPRD) [PMID 16253997, 28877994]; SF1 (IntAct/BioGRID) [PMID 22365833, 28877994]; SF3A1 (IntAct/BioGRID) [PMID 22365833]; SF3B4 (IntAct/BioGRID) [PMID 22365833]; SFPQ (IntAct) [PMID 28877994]; SGF29 (IntAct) [PMID 28877994].
WDR77 interacts with SGTA (IntAct) [PMID 28877994]; SH3GL1 (IntAct) [PMID 28877994]; SH3KBP1 (IntAct) [PMID 28877994]; SHKBP1 (IntAct) [PMID 28877994]; SIPA1L3 (IntAct) [PMID 28877994]; SIRT7 (BioGRID) [PMID 28886238, 30282801, 32711345]; SKI (BioGRID) [PMID 28977470]; SLBP (IntAct) [PMID 28877994]; SMAD1 (BioGRID) [PMID 23734213]; SMARCA4 (IntAct/BioGRID) [PMID 20951943]; SMN1 (IntAct/BioGRID) [PMID 28877994, 28977470, 35271311]; SMN2 (IntAct/BioGRID) [PMID 28877994, 28977470, 35271311]; SMTN (IntAct) [PMID 28877994]; SMURF1 (BioGRID) [PMID 23184937]; SMYD1 (IntAct/BioGRID) [PMID 23455924]; SNAI1 (BioGRID) [PMID 29331416]; SNRNP70 (IntAct) [PMID 28877994]; SNRPB (IntAct/BioGRID/HPRD) [PMID 11756452, 28977470, 33961781, 35271311, 35831314]; SNRPC (IntAct/BioGRID) [PMID 22365833]; SNRPD1 (BioGRID/HPRD) [PMID 11756452, 28977470, 35831314]; SNRPD2 (IntAct/BioGRID/HPRD) [PMID 11756452, 28977470, 35831314]; SNRPD3 (IntAct/BioGRID/HPRD) [PMID 11756452, 28977470, 33961781, 35831314]; SNRPE (IntAct/BioGRID/HPRD) [PMID 11756452, 35831314]; SNRPF (BioGRID/HPRD) [PMID 11756452, 28977470]; SNRPN (IntAct/BioGRID) [PMID 28514442, 33961781].
WDR77 interacts with SNW1 (IntAct) [PMID 28877994]; SNX9 (IntAct) [PMID 28877994]; SORBS1 (IntAct) [PMID 28877994]; SORBS2 (IntAct) [PMID 28877994]; SPINT1 (IntAct) [PMID 28877994]; SPTAN1 (IntAct/BioGRID) [PMID 28877994, 28977470]; SPTBN1 (IntAct/BioGRID) [PMID 28877994, 28977470]; SQSTM1 (IntAct/BioGRID) [PMID 28877994, 28977470]; SRC (IntAct) [PMID 28877994]; SRGAP1 (BioGRID) [PMID 28977470]; SRRM2 (IntAct) [PMID 28877994]; SRRT (IntAct/BioGRID) [PMID 28877994, 28977470]; SSR1 (IntAct) [PMID 28877994]; STAU1 (BioGRID) [PMID 28977470, 36232890]; STIP1 (BioGRID) [PMID 33239621]; STOML2 (IntAct) [PMID 28877994]; STON2 (IntAct) [PMID 28877994]; SUPT5H (IntAct/BioGRID) [PMID 24981860, 28977470]; SUZ12 (BioGRID) [PMID 16712789, 22169276]; SVIL (BioGRID) [PMID 28977470]; SYNCRIP (BioGRID) [PMID 28977470]; TAF15 (BioGRID) [PMID 28977470]; TBC1D4 (BioGRID) [PMID 22863883]; TCP1 (IntAct/BioGRID) [PMID 28514442, 33961781]; TGFB1 (BioGRID) [PMID 27684187].
WDR77 interacts with THOC1 (IntAct/BioGRID) [PMID 22365833]; TLE4 (BioGRID) [PMID 22169276]; TMEM17 (IntAct/BioGRID) [PMID 26638075]; TNFRSF10A (IntAct/BioGRID) [PMID 30833792]; TNIP2 (BioGRID) [PMID 27609421]; TOE1 (IntAct/BioGRID) [PMID 22365833]; TOP1 (HPRD) [PMID 17158748]; TP53 (BioGRID) [PMID 25144556]; TPM3 (BioGRID) [PMID 35831314]; TRIM25 (BioGRID) [PMID 29117863]; TRIM67 (BioGRID) [PMID 36215168]; TRIOBP (BioGRID) [PMID 28977470]; TSC22D2 (BioGRID) [PMID 27337956]; TUBB1 (BioGRID) [PMID 28977470]; TUBB2A (BioGRID) [PMID 28977470]; TUBB3 (BioGRID) [PMID 28977470]; TUBB6 (BioGRID) [PMID 28977470]; UACA (BioGRID) [PMID 28977470]; UBC (BioGRID) [PMID 16196087]; UBE2F (IntAct) [PMID 19549727]; UBE2M (BioGRID) [PMID 28581483]; UBE2O (BioGRID) [PMID 36273042]; UBE2Q2 (BioGRID) [PMID 16300736]; UBL4A (BioGRID) [PMID 23246001]; UFL1 (BioGRID) [PMID 32807901].
WDR77 interacts with URI1 (BioGRID) [PMID 28977470]; USP12 (BioGRID) [PMID 21183687]; USP46 (BioGRID) [PMID 21183687]; VCP (BioGRID) [PMID 28977470]; VIRMA (BioGRID) [PMID 29507755]; WDR3 (BioGRID) [PMID 35271311]; WDR5 (DIP) [PMID 23995757]; WDR82 (HPRD) [PMID 16253997]; WFS1 (IntAct) [PMID 32814053]; WIZ (IntAct/BioGRID) [PMID 26496610]; WWOX (BioGRID) [PMID 24550385]; XRCC5 (HPRD) [PMID 17158748]; XRCC6 (HPRD) [PMID 17158748]; YLPM1 (BioGRID) [PMID 28977470]; YWHAB (IntAct/BioGRID/HPRD) [PMID 15324660]; YWHAQ (IntAct/HPRD) [PMID 15324660]; YWHAZ (IntAct) [PMID 15324660]; ZBTB1 (BioGRID) [PMID 24657165]; ZMYND19 (BioGRID) [PMID 32296183]; ZNF207 (IntAct/BioGRID) [PMID 22365833]; ZNF326 (BioGRID) [PMID 28977470]; ZNF579 (BioGRID) [PMID 28977470]; ZNF598 (BioGRID) [PMID 28685749]; ZNRD2 (BioGRID) [PMID 28977470]; ZRANB1 (BioGRID) [PMID 35944360].
WDR77 is in a complex with BRD7 (CORUM) [PMID 21447565]; CHTOP (CORUM) [PMID 25284789]; CLNS1A (IntAct/CORUM) [PMID 11756452, 12972618, 14681455, 21081503, 34358446]; COPRS (IntAct) [PMID 14681455, 21081503, 33624332, 34358446]; CTDP1 (CORUM) [PMID 12560496, 15670829]; ERH (CORUM) [PMID 12560496, 15670829, 25284789]; GTF2F1 (CORUM) [PMID 12560496, 15670829]; POLR2B (CORUM) [PMID 12560496, 15670829]; PRMT1 (CORUM) [PMID 25284789]; PRMT5 (IntAct/CORUM) [PMID 11756452, 12560496, 12972618, 14681455, 15670829, 21081503 and 3 more]; RIOK1 (IntAct) [PMID 14681455, 21081503, 34358446]; SMARCD1 (CORUM) [PMID 21447565]; STK38 (CORUM) [PMID 12560496, 15670829].